Organism: Homo sapiens
Source: PathWhiz, Enrichment Map gene sets

Genes (37):
ADA ADCY2 ADSL ADSS2 AK1 AMPD1 APRT ATAD1 ATIC DGUOK ENTPD5 ENTPD8 GART GDA GMPR GMPS GUCY1A2 GUCY1B1 GUK1 HPRT1 IMPDH1 ITPA NME6 NT5C2 NUDT2
NUDT5 PAICS PDE10A PDE4D PFAS PNP PPAT PRPS1L1 RRM1 RRM2 TXN XDH

Pathway: Adenosine Deaminase Deficiency
Identifier: PW000075
